midbrain hindbrain boundary
Danio rerio, ZFIN single-gene phenotypes, by affected structure or process

The boundary between the mesencephalon and the rhombencephalon.

Identifier: ZFA:0000042
Synonyms: isthmus; mhb; midbrain-hindbrain boundary
Parent terms: is a anatomical entity; is a anatomical line; part of brain
Child terms with annotated genes: midbrain hindbrain boundary constriction (6)
Aspect: zebrafish anatomy

Genes whose perturbation gives this phenotype (201):
- gnl2: (decreased thickness) gnl2<bw41c/bw41c> ZDB-PUB-110524-17
- fbl: (condensed) fbl<hi2581Tg/hi2581Tg> ZDB-PUB-040708-1; (quality) fbl<hi2581Tg> ZDB-PUB-060503-2; (quality) fbl<hi3580Tg> ZDB-PUB-060503-2
- rpl36a: (condensed) rpl36a<hi10Tg/hi10Tg> ZDB-PUB-040708-1
- eed: (stem cell increased distribution) eed<ul4/ul4> (TU) ZDB-PUB-211129-62
- ap1m3: (morphology) AB + MO1-ap1m3 ZDB-PUB-131115-9
- ewsr1a: (morphology) WT + MO1-ewsr1a ZDB-PUB-071009-8
- esco2 (establishment of sister chromatid cohesion N-acetyltransferase 2): (condensed) esco2<hi2865Tg/hi2865Tg> ZDB-PUB-040708-1; (quality) esco2<hi2865Tg> ZDB-PUB-060503-2
- rps11: (condensed) rps11<hi2799Tg/hi2799Tg> ZDB-PUB-040708-1; (quality) rps11<hi2799Tg> ZDB-PUB-060503-2
- pabpc1a: (quality) pabpc1a<hi3202bTg> ZDB-PUB-060503-2; (decreased thickness) pabpc1a<hi3202bTg/hi3202bTg> ZDB-PUB-040708-1
- cav1: (aplastic) WT + MO1-cav1 ZDB-PUB-061227-25
- prmt8b: (morphology) WT + MO1-prmt8b ZDB-PUB-151216-1; (morphology) prmt8b<ncv102/ncv102>; knu3Tg ZDB-PUB-151216-1; (edematous) prmt8b<ncv102/ncv102>; knu3Tg ZDB-PUB-151216-1
- u2af1: (condensed) u2af1<hi199Tg/hi199Tg> ZDB-PUB-040708-1
- bysl: (quality) bysl<hi3351Tg> ZDB-PUB-060503-2; (decreased thickness) bysl<hi3351Tg/hi3351Tg> ZDB-PUB-040708-1; (condensed) bysl<hi3351Tg/hi3351Tg> ZDB-PUB-040708-1
- rps19: (malformed) WT + MO2-rps19 ZDB-PUB-080610-9; (aplastic) AB + MO1-rps19 ZDB-PUB-061229-22; (malformed) rps19<zf556/zf556> ZDB-PUB-140728-17
- pcsk9: (absent) WT + MO1-pcsk9 ZDB-PUB-060816-15
- tsen54: (dorso-ventrally flattened) WT + MO1-tsen54 ZDB-PUB-110131-36; (morphology) WT + MO2-tsen54 ZDB-PUB-110131-36; (morphology) WT + MO1-tsen54 ZDB-PUB-110131-36
- pals1a: (morphology) pals1a<m227/m227> ZDB-PUB-080825-24
- cnbpa: (aplastic) WT + MO2-cnbpa ZDB-PUB-140826-5; (hypoplastic) WT + MO2-cnbpa ZDB-PUB-140826-5; (malformed) WT + MO1-cnbpa ZDB-PUB-070513-1; 1 more
- txnb: (malformed) WT + MO1-txnb + MO5-tp53 ZDB-PUB-190717-5
- lamb1a: (shape) lamb1a<hi1113bTg/hi1113bTg> ZDB-PUB-081217-2; (morphology) lamb1a<hi1113bTg/hi1113bTg> ZDB-PUB-080825-24
- nifk: (condensed) nifk<hi1581Tg/hi1581Tg> ZDB-PUB-040708-1
- hsbp1b: (absent) WT + MO1-hsbp1b ZDB-PUB-140303-9
- polr1d (RNA polymerase I and III subunit D): (morphology) polr1d<hi2393Tg/hi2393Tg> ZDB-PUB-160725-1
- rps15a: (aplastic) AB + MO1-rps15a ZDB-PUB-061229-22
- gpr101: (absent) gpr101<y630/y630> (EKW) ZDB-PUB-201130-10; (absent) gpr101<y629/y629> (EKW) ZDB-PUB-201130-10; (absent) gpr101<y630/+> (EKW) ZDB-PUB-201130-10; 1 more
- grhl2b (grainyhead like transcription factor 2b): (morphology) WT + MO2-grhl2b ZDB-PUB-120111-25; (absent) WT + MO2-grhl2b ZDB-PUB-120111-25
- id3: (malformed) WT + MO1-id3 ZDB-PUB-101115-13
- ocrl: (morphology) ocrl<umc5Tg/umc5Tg> ZDB-PUB-120111-6; (morphology) WT + MO1-ocrl ZDB-PUB-120111-6
- mib1: (increased size) mib1<ta52b/ta52b> ZDB-PUB-970210-17
- nucleolin: (quality) ncl<hi2078Tg> ZDB-PUB-060503-2; (shape) ncl<hi2078Tg/hi2078Tg> (AB/TU) ZDB-PUB-220629-7; (condensed) ncl<hi2078Tg/hi2078Tg> ZDB-PUB-040708-1
- heatr1: (quality) heatr1<y75/y75> (AB) ZDB-PUB-060503-2
- pcdh19: (morphology) WT + MO2-pcdh19 ZDB-PUB-090727-4
- rps3a: (aplastic) AB + MO1-rps3a ZDB-PUB-061229-22
- calm1a: (decreased amount) WT + MO1-calm1a + MO4-tp53 ZDB-PUB-170204-10
- nfia: (neuron morphology) nfia<sa16768/sa16768> ZDB-PUB-220113-6
- camk2n2a: (decreased size) WT + MO1-camk2n2a + MO4-tp53 ZDB-PUB-101011-53
- trim69: (absent) WT + MO1-trim69 ZDB-PUB-160407-2; (decreased amount) WT + MO1-trim69 ZDB-PUB-160407-2
- adcyap1a: (structure) WT + MO1-adcyap1a + MO2-adcyap1a ZDB-PUB-060816-2; (deformed) WT + MO1-adcyap1a + MO2-adcyap1a ZDB-PUB-060816-2
- slc7a6os: (decreased amount) AB + MO1-slc7a6os ZDB-PUB-150325-2; (disorganized) AB + MO1-slc7a6os ZDB-PUB-150325-2; (amorphous) AB + MO1-slc7a6os ZDB-PUB-150325-2
- nolc1: (apoptotic) WT + MO1-nolc1 + MO2-nolc1 ZDB-PUB-120202-16
- csrnp1b: (malformed) WT + MO1-csrnp1b ZDB-PUB-090629-18; (physical object quality) WT + MO1-csrnp1b ZDB-PUB-090629-18
- cdc42se1: (absent) WT + MO2-cdc42se1 ZDB-PUB-120111-25
- ogg1: (malformed) WT + MO1-ogg1 ZDB-PUB-131029-13
- syngap1b: (morphology) WT + MO1-syngap1b ZDB-PUB-150418-11
- nkap: (condensed) nkap<hi1477Tg/hi1477Tg> ZDB-PUB-040708-1; (quality) nkap<hi2991Tg> ZDB-PUB-060503-2; (quality) nkap<hi1477Tg> ZDB-PUB-060503-2
- awa: (quality) awa<tm17/tm17> ZDB-PUB-060503-2; (decreased size) awa<tm17/tm17> ZDB-PUB-970210-19
- cops6: (decreased distance otic vesicle) AB + MO1-cops6 ZDB-PUB-110426-5; (decreased size) AB + MO1-cops6 ZDB-PUB-110426-5
- ap1g2: (decreased amount) WT + MO1-ap1g2 ZDB-PUB-170405-7
- vwc2l: (morphology) WT + MO1-vwc2l ZDB-PUB-091101-10; (morphology) WT + MO2-vwc2l ZDB-PUB-091101-10
- wls (Wnt ligand secretion mediator): (aplastic) WT + MO1-wls ZDB-PUB-100726-22; (decreased amount) wls<c186/c186>; ia4Tg ZDB-PUB-150628-4; (absent) wls<c186/c186> (AB) ZDB-PUB-150628-4; 3 more
- rps8a: (aplastic) AB + MO1-rps8a ZDB-PUB-061229-22; (condensed) rps8a<hi1974Tg/hi1974Tg> ZDB-PUB-040708-1
- fgf8a: (absent) fgf8a<ti282a/ti282a> ZDB-PUB-970210-15; (aplastic) fgf8a<ti282a/ti282a> ZDB-PUB-970210-15; (physical object quality) fgf8a<ti282a/ti282a> ZDB-PUB-980810-27; 10 more
- wdr75 (WD repeat domain 75): (condensed) wdr75<hi2404Tg/hi2404Tg> ZDB-PUB-040708-1; (quality) wdr75<hi2404Tg> ZDB-PUB-060503-2
- mob4: (aplastic) WT + MO1-mob4 ZDB-PUB-230315-36; (aplastic) WT + CRISPR2-mob4 ZDB-PUB-230315-36
- slc25a46: (notched) WT + MO1-slc25a46 ZDB-PUB-160821-1; (morphology) WT + MO1-slc25a46 ZDB-PUB-160821-1; (notched) WT + MO2-slc25a46 ZDB-PUB-160821-1; 1 more
- rpl3: (condensed) rpl3<hi2437Tg/hi2437Tg> ZDB-PUB-040708-1
- chac1: (absent) AB + MO1-chac1 ZDB-PUB-190614-4
- f2: (decreased amount) WT + MO1-f2 ZDB-PUB-090518-21
- marchf5: (decreased distance rhombomere 3) WT + MO1-marchf5 ZDB-PUB-200108-24
- nr2f1a: (decreased amount) nr2f1a<sud21/sud21> ZDB-PUB-240124-11
- ids (iduronate 2-sulfatase): (increased amount) WT + MO1-ids ZDB-PUB-190223-15
- esf1: (decreased thickness) esf1<ouc5/ouc5> (TU) ZDB-PUB-180804-5; (decreased thickness) esf1<ouc3/ouc3> (TU) ZDB-PUB-180804-5; (decreased thickness) esf1<ouc4/ouc4> (TU) ZDB-PUB-180804-5
- copb2: (decreased length) copb2<b1327/b1327> (AB/TU) ZDB-PUB-210828-48
- brd2a: (posterior region decreased distribution) AB + MO3-brd2a ZDB-PUB-170528-4; (posterior region decreased distribution) AB + MO3-brd2a + MO4-tp53 ZDB-PUB-170528-4; (morphology) AB + MO4-brd2a ZDB-PUB-170528-4; 1 more
- exi: (quality) exi<m716> (AB) ZDB-PUB-060503-2
- rpl5a: (morphology) AB + MO1-rpl5a ZDB-PUB-061229-22
- iqcb1: (decreased thickness) WT + MO3-iqcb1 ZDB-PUB-080902-6
- ewsr1b: (morphology) WT + MO1-ewsr1b ZDB-PUB-071009-8
- foxl1: (malformed) WT + MO1-foxl1 ZDB-PUB-061222-15
- sfpq (splicing factor proline/glutamine-rich): (decreased distribution) sfpq<kg41/kg41> ZDB-PUB-170411-8; (increased thickness) sfpq<kg41/kg41>; ot1Tg ZDB-PUB-170411-8
- mur: (sharp) mur<th257/th257> ZDB-PUB-970210-19
- cep290: (decreased thickness) WT + MO5-cep290 ZDB-PUB-080902-6
- rpsa: (quality) rpsa<hi1479Tg> ZDB-PUB-060503-2; (decreased thickness) rpsa<hi1479Tg/hi1479Tg> ZDB-PUB-040708-1
- myh10: (basal side increased angle to brain epithelium) AB + MO1-myh10 ZDB-PUB-141203-64; (cell increased area) AB + MO1-myh10 ZDB-PUB-141203-64; (cell decreased length) AB + MO1-myh10 ZDB-PUB-141203-64; 1 more
- dmxl2: (morphology) dmxl2<t21192/t21192> ZDB-PUB-140513-29; (morphology) WT + MO1-dmxl2 + MO1-tp53 ZDB-PUB-140513-29
- psenen (presenilin enhancer, gamma-secretase subunit): (absent) WT + MO1-psenen ZDB-PUB-060210-19
- rplp2b: (aplastic) AB + MO1-rplp2b ZDB-PUB-061229-22
- unm_zf627: (absent) unm_zf627<zf627/zf627>; sj2Tg ZDB-PUB-141127-2
- myh9a: (cell increased length) AB + MO3-myh9a ZDB-PUB-141203-64
- rpl28: (quality) rpl28<hi3893Tg> ZDB-PUB-060503-2; (condensed) rpl28<hi3893Tg/hi3893Tg> ZDB-PUB-040708-1; (deformed) AB + MO1-rpl28 ZDB-PUB-061229-22
- znf143b: (aplastic) AB + MO1-znf143b + MO2-znf143b ZDB-PUB-120125-42
- agrn: (aplastic) WT + MO1-agrn ZDB-PUB-061205-2
- rps3: (aplastic) AB + MO1-rps3 ZDB-PUB-061229-22
- slc2a1a: (absent) WT + MO2-slc2a1a ZDB-PUB-060323-23; (decreased size) WT + MO1-slc2a1a ZDB-PUB-060323-23; (absent) WT + MO1-slc2a1a ZDB-PUB-060323-23
- nop10: (morphology) nop10<hi2578Tg/hi2578Tg> ZDB-PUB-110920-38
- atp7a (ATPase copper transporting alpha): (quality) atp7a<vu69/vu69> ZDB-PUB-060503-2
- rplp0: (aplastic) AB + MO1-rplp0 ZDB-PUB-061229-22
- zon: (quality) zon<m163> (AB) ZDB-PUB-060503-2
- utp15: (condensed) utp15<hi1370Tg/hi1370Tg> ZDB-PUB-040708-1
- rplp1: (quality) rplp1<hi3653bTg> ZDB-PUB-060503-2; (condensed) rplp1<hi1444Tg/hi1444Tg> ZDB-PUB-040708-1; (quality) rplp1<hi3988Tg> ZDB-PUB-060503-2
- rps15: (condensed) rps15<hi2430Tg/hi2430Tg> ZDB-PUB-040708-1
- dicer1: (morphology) dicer1<hu715/hu715> ZDB-PUB-110701-1
- pafah1b1b: (morphology) WT + MO1-pafah1b1b ZDB-PUB-090807-21
- cyld: (decreased thickness) AB + MO1-cyld ZDB-PUB-100105-30
- rpl38: (aplastic) AB + MO1-rpl38 ZDB-PUB-061229-22
- pnpo: (decreased amount) nz4Tg + MO1-pnpo ZDB-PUB-191017-6
- rnf2: (decreased distribution) rnf2<ihb806/ihb806> (AB) ZDB-PUB-220921-1; (absent) rnf2<ihb806/ihb806> (AB) ZDB-PUB-220921-1
- rfc2: (apoptotic process increased occurrence) rfc2<ck179a/ck179a> ZDB-PUB-241008-4
- eif2b3 (eukaryotic translation initiation factor 2B subunit gamma): (increased amount) eif2b3<ck156a/ck156a> ZDB-PUB-210407-16; (decreased amount) eif2b3<ck156a/ck156a> ZDB-PUB-210407-16
- mthfd1l: (malformed) WT + MO1-mthfd1l ZDB-PUB-210717-7; (malformed) WT + MO2-mthfd1l ZDB-PUB-210717-7
- zgc:112052: (decreased amount) ia50Tg + MO1-zgc:112052 ZDB-PUB-210112-5
- gnl3: (decreased thickness) gnl3<hu3259/hu3259> ZDB-PUB-110524-17
- nop58: (quality) nop58<hi3118Tg> ZDB-PUB-060503-2; (decreased thickness) nop58<hi3118Tg/hi3118Tg> ZDB-PUB-040708-1; (condensed) nop58<hi3118Tg/hi3118Tg> ZDB-PUB-040708-1
- shha: (morphology) AB + MO1-shha ZDB-PUB-170512-2
- rpl12: (condensed) rpl12<hi3076Tg/hi3076Tg> ZDB-PUB-040708-1; (quality) rpl12<hi3076Tg> ZDB-PUB-060503-2
- c1ql4l: (malformed) WT + MO1-c1ql4l ZDB-PUB-080610-2
- shank3a (SH3 and multiple ankyrin repeat domains 3a): (morphology) WT + MO2-shank3a ZDB-PUB-150418-11
- fcsk: (apoptotic process increased process quality) fcsk<hzu301/hzu301> (AB) ZDB-PUB-250307-29
- opa1: (inconspicuous) AB + MO2-opa1 ZDB-PUB-130408-11; (inconspicuous) AB + MO1-opa1 ZDB-PUB-130408-11
- rp2: (blurry) AB + MO4-rp2 ZDB-PUB-110207-17
- gnl3l (G protein nucleolar 3 like): (condensed) gnl3l<hi1437Tg/hi1437Tg> ZDB-PUB-040708-1; (quality) gnl3l<hi1437Tg> ZDB-PUB-060503-2; (quality) gnl3l<hi3439Tg> ZDB-PUB-060503-2
- nol10: (condensed) nol10<hi2806Tg/hi2806Tg> ZDB-PUB-040708-1; (quality) nol10<hi2806Tg> ZDB-PUB-060503-2
- wdr46: (quality) wdr46<hi1451Tg> ZDB-PUB-060503-2; (condensed) wdr46<hi1451Tg/hi1451Tg> ZDB-PUB-040708-1
- rps7: (condensed) rps7<hi1034bTg/hi1034bTg> ZDB-PUB-040708-1
- rpl19: (condensed) rpl19<hi1987Tg/hi1987Tg> ZDB-PUB-040708-1; (quality) rpl19<hi1987Tg> ZDB-PUB-060503-2
- epdr1: (decreased amount) epdr1<uy220Tg/uy220Tg> ZDB-PUB-161013-9; (spatial pattern) epdr1<uy220Tg/uy220Tg> ZDB-PUB-161013-9
- ddx18: (quality) ddx18<hi1727Tg> ZDB-PUB-060503-2; (condensed) ddx18<hi1727Tg/hi1727Tg> ZDB-PUB-040708-1
- syn3: (decreased amount) nl1Tg + MO1-syn3 (AB) ZDB-PUB-221212-1; (decreased amount) AB + MO1-syn3 ZDB-PUB-221212-1
- aldh1a3 (aldehyde dehydrogenase 1 family, member A3): (absent) AB + MO1-aldh1a3 ZDB-PUB-151019-17; (absent) AB + MO1-aldh1a3 ZDB-PUB-170512-2; (decreased amount) AB + MO1-aldh1a3 ZDB-PUB-170512-2
- fgf22: (morphology) WT + MO1-fgf22 ZDB-PUB-130710-39; (morphology) WT + MO2-fgf22 ZDB-PUB-130710-39; (morphology) WT + MO1-fgf22 + MO4-tp53 ZDB-PUB-130710-39
- ezh1: (increased amount) ezh1<ul3/ul3> (TU) ZDB-PUB-190315-2
- foxl2a: (decreased amount) foxl2a<ihb172/ihb172> (AB) ZDB-PUB-221108-13
- pax2a: (physical object quality) pax2a<tu29a/tu29a> ZDB-PUB-980916-4; (absent) pax2a<tu29a/tu29a> ZDB-PUB-970210-15; (absent) pax2a<tb21/tb21> ZDB-PUB-970210-15; 29 more
- ect2: (quality) ect2<hi3820aTg> ZDB-PUB-060503-2; (decreased thickness) ect2<hi3820aTg/hi3820aTg> ZDB-PUB-040708-1
- ezh2: (morphology) ezh2<hu5670/hu5670> ZDB-PUB-190907-2; (absent) ezh2<hu5670/hu5670> ZDB-PUB-160506-10
- slc16a2: (malformed) WT + MO3-slc16a2 ZDB-PUB-140513-223
- insra: (deformed) WT + MO1-insra ZDB-PUB-080825-33
- cdh2: (absent) cdh2<fr7/fr7> ZDB-PUB-020716-24; (quality) cdh2<fr7/fr7> ZDB-PUB-060503-2; (quality) cdh2<r210/r210> ZDB-PUB-060503-2
- olfm2a: (decreased thickness) WT + MO2-olfm2a ZDB-PUB-071129-2; (shape) WT + MO2-olfm2a ZDB-PUB-071129-2
- rars2: (dorso-ventrally flattened) WT + MO1-rars2 ZDB-PUB-110131-36; (morphology) WT + MO1-rars2 ZDB-PUB-110131-36
- ca8: (absence of anatomical entity) AB/TU + CRISPR5-ca8 + CRISPR6-ca8 + CRISPR7-ca8 + CRISPR8-ca8 ZDB-PUB-240407-3
- pank2: (decreased distribution) AB + MO1-pank2 ZDB-PUB-151019-5
- rnf152: (decreased amount) WT + MO1-rnf152 ZDB-PUB-171226-2
- rps29: (condensed) rps29<hi2903Tg/hi2903Tg> ZDB-PUB-040708-1; (aplastic) AB + MO1-rps29 ZDB-PUB-061229-22
- pnpla6: (morphology) TU + MO1-pnpla6 ZDB-PUB-121004-11
- rpl35a: (aplastic) AB + MO1-rpl35a ZDB-PUB-061229-22
- slbp: (posterior side irregularly shaped) slbp<ty77e/ty77e> ZDB-PUB-190130-16; (posterior side irregularly shaped) WT + MO1-slbp ZDB-PUB-190130-16
- snord118a: (morphology) snord118a<ue501/ue501>; s843Tg ZDB-PUB-200504-2
- rpl11 (ribosomal protein L11): (aplastic) AB + MO1-rpl11 ZDB-PUB-061229-22
- sema4d: (deformed) WT + MO1-sema4d ZDB-PUB-130322-37
- tsc22d3: (morphology) AB + MO1-tsc22d3 ZDB-PUB-130610-58
- ap1g1: (decreased amount) WT + MO2-ap1g1 ZDB-PUB-170405-7
- utp11: (quality) utp11<hi2937Tg> ZDB-PUB-060503-2; (decreased thickness) utp11<hi2937Tg/hi2937Tg> ZDB-PUB-040708-1; (condensed) utp11<hi2937Tg/hi2937Tg> ZDB-PUB-040708-1
- nop14: (condensed) nop14<hi63Tg/hi63Tg> ZDB-PUB-040708-1
- ppp1r12a: (cell decreased length) AB + MO2-ppp1r12a ZDB-PUB-141203-64; (basal side increased angle to brain epithelium) AB + MO2-ppp1r12a ZDB-PUB-141203-64; (cell increased width) AB + MO2-ppp1r12a ZDB-PUB-141203-64; 1 more
- atp1a1a.1: (morphology) atp1a1a.1<to273a/to273a> ZDB-PUB-080825-24
- rfc5: (apoptotic process increased occurrence) rfc5<ck171a/ck171a> ZDB-PUB-241008-4
- lrp5 (low density lipoprotein receptor-related protein 5): (decreased distribution) w25Tg + MO3-lrp5 + MO4-lrp5 ZDB-PUB-150630-2
- med12: (morphology) med12<ta76b/ta76b> ZDB-PUB-970210-17; (quality) med12<ta76b/ta76b> ZDB-PUB-060503-2
- tcf7l1b (transcription factor 7 like 1b): (closure incomplete) WT + MO1-tcf7l1b ZDB-PUB-030319-1
- tfpi2: (malformed) AB + MO1-tfpi2 ZDB-PUB-130710-59; (malformed) AB + MO2-tfpi2 ZDB-PUB-130710-59; (malformed) AB + MO1-tfpi2 + MO4-tp53 ZDB-PUB-130710-59; 1 more
- rrp1: (quality) rrp1<hi2705aTg> ZDB-PUB-060503-2; (condensed) rrp1<hi2689Tg/hi2689Tg> ZDB-PUB-040708-1; (quality) rrp1<hi2689Tg> ZDB-PUB-060503-2
- rpl13: (condensed) rpl13<hi1016Tg/hi1016Tg> ZDB-PUB-040708-1
- rpl6 (ribosomal protein L6): (aplastic) AB + MO1-rpl6 ZDB-PUB-061229-22
- rpl35: (decreased thickness) rpl35<hi258Tg/hi258Tg> ZDB-PUB-040708-1
- pbx4 (pre-B-cell leukemia transcription factor 4): (malformed) pbx4<b557/b557> ZDB-PUB-060911-6
- rpl9: (condensed) rpl9<hi1422Tg/hi1422Tg> ZDB-PUB-040708-1; (quality) rpl9<hi1422Tg> ZDB-PUB-060503-2
- polr1a: (quality) polr1a<hi3639Tg> ZDB-PUB-060503-2; (decreased thickness) polr1a<hi3639Tg/hi3639Tg> ZDB-PUB-040708-1
- polr1c: (morphology) polr1c<hi1124Tg/hi1124Tg> ZDB-PUB-160725-1
- med13b: (increased amount) AB + MO2-med13b ZDB-PUB-140820-1
- gabra2a: (increased amount) AB + MO1-gabra2a ZDB-PUB-171113-12; (decreased amount) AB + MO1-gabra2a ZDB-PUB-171113-12
- pou5f3: (absent) pou5f3<m216/m216> (AB) ZDB-PUB-970210-14; (aplastic) pou5f3<m216/m216> (AB) ZDB-PUB-970210-15; (aplastic) pou5f3<m216/m216> (AB) ZDB-PUB-970210-11; 11 more
- ap1m1: (morphology) AB + MO1-ap1m1 ZDB-PUB-131115-9
- nin: (deformed) tg2229Tg + MO1-nin ZDB-PUB-120831-3
- cnnm2a: (malformed) TL + MO1-cnnm2a ZDB-PUB-140513-217
- cdk10: (amorphous) WT + MO1-cdk10 + MO4-tp53 ZDB-PUB-130816-36
- cnnm2b (cyclin and CBS domain divalent metal cation transport mediator 2b): (malformed) TL + MO1-cnnm2b ZDB-PUB-140513-217
- ddx55: (condensed) ddx55<hi215Tg/hi215Tg> ZDB-PUB-040708-1
- spg11: (decreased size) WT + MO1-spg11 ZDB-PUB-100420-31
- h2az2b: (absent) WT + MO1-h2az2b ZDB-PUB-171104-2
- apc: (morphology) WT + MO2-apc ZDB-PUB-090429-13; (morphology) apc<zf134/+> + MO2-apc ZDB-PUB-090429-13; (morphology) apc<zf134/zf134> + MO2-apc ZDB-PUB-090429-13; 1 more
- myh9b: (basal side increased angle to brain epithelium) AB + MO1-myh9b ZDB-PUB-141203-64; (morphology) AB + MO1-myh9b ZDB-PUB-141203-64
- mcm5: (blurry) AB + MO1-mcm5 ZDB-PUB-210616-37
- coasy (Coenzyme A synthase): (decreased distribution) AB + MO1-coasy ZDB-PUB-161129-5
- hspa8: (condensed) hspa8<hi138Tg/hi138Tg> ZDB-PUB-040708-1; (quality) hspa8<hi138Tg> ZDB-PUB-060503-2
- trappc11: (decreased amount) AB + MO1-trappc11 ZDB-PUB-230226-32
- nog1: (decreased thickness) WT + MO1-nog1 ZDB-PUB-080212-1; (decreased thickness) WT + MO2-nog1 ZDB-PUB-080212-1
- fgf16: (absent) WT + MO1-fgf16 ZDB-PUB-141031-2; (absent) WT + MO2-fgf16 ZDB-PUB-141031-2
- fmr1 (fragile X messenger ribonucleoprotein 1): (morphology) WT + MO1-fmr1 + MO2-fmr1 ZDB-PUB-061031-11
- atp5po: (quality) atp5po<hi3619Tg> ZDB-PUB-060503-2; (condensed) atp5po<hi3619Tg/hi3619Tg> ZDB-PUB-040708-1
- rerea: (decreased thickness) rerea<tb210/tb210> ZDB-PUB-070629-17
- cd248b: (absent) AB + MO1-cd248b ZDB-PUB-190828-7
- pax8: (decreased width) WT + MO6-pax8 + MO7-pax8 ZDB-PUB-041228-8
- dre-mir-148: (absent) WT + MO1-dre-mir-148 ZDB-PUB-130805-11
- smg7: (morphology) TU + MO1-smg7 ZDB-PUB-090511-1
- nr0b1: (decreased width) WT + MO3-nr0b1 ZDB-PUB-120410-7
- snord26: (inconspicuous) WT + MO1-snord26 ZDB-PUB-110920-7; (inconspicuous) WT + MO2-snord26 ZDB-PUB-110920-7
- mir125b-1: (absent) WT + MO1-mir125b-1 ZDB-PUB-090319-19
- fkrp: (morphology) AB + MO1-fkrp ZDB-PUB-080515-15
- rpl14 (ribosomal protein L14): (quality) rpl14<hi823Tg> ZDB-PUB-060503-2; (condensed) rpl14<hi823Tg/hi823Tg> ZDB-PUB-040708-1
- dhx16: (quality) dhx16<hi4049Tg> ZDB-PUB-060503-2; (condensed) dhx16<hi4049Tg/hi4049Tg> ZDB-PUB-040708-1
- rpgra: (decreased thickness) WT + MO2-rpgra ZDB-PUB-100309-16
- adcyap1b: (structure) WT + MO1-adcyap1b + MO2-adcyap1b ZDB-PUB-060816-2; (deformed) WT + MO1-adcyap1b + MO2-adcyap1b ZDB-PUB-060816-2
- uhrf1: (morphology) AB + MO1-uhrf1 + MO4-tp53 ZDB-PUB-111117-46; (morphology) AB + MO1-uhrf1 ZDB-PUB-111117-46
- cenpw: (decreased thickness) WT + MO1-cenpw ZDB-PUB-110816-18; (decreased thickness) WT + MO11-tp53 + MO2-cenpw ZDB-PUB-110816-18; (decreased thickness) WT + MO2-cenpw ZDB-PUB-110816-18
- psmd6: (hemorrhagic) psmd6<rw619/rw619> ZDB-PUB-100826-2
- pgap3 (post-GPI attachment to proteins phospholipase 3): (morphology) AB + MO1-pgap3 + MO4-tp53 ZDB-PUB-200731-13
- mgo: (aplastic) mgo<pt11/pt11>; pt10Tg ZDB-PUB-090324-9
- lamc1: (shape) lamc1<m86/m86> ZDB-PUB-081217-2; (morphology) lamc1<m86/m86> ZDB-PUB-080825-24
- mgaa: (amorphous) WT + MO3-mgaa ZDB-PUB-100105-40; (amorphous) WT + MO1-mgaa ZDB-PUB-100105-40; (amorphous) WT + MO2-mgaa ZDB-PUB-100105-40
- smo: (physical object quality) smo<b577/b577> ZDB-PUB-090629-18

Further genes annotated to more specific terms (2):
wnt5b, ptk2ab
